Abnormal Kidney Morphology (MP:0002135)
Mus musculus, Enrichr library KOMP2 Mouse Phenotypes 2022

Set type: genes associated with a phenotype
Resource: https://www.mousephenotype.org/

Genes (379):
Rpl12, Kif13a, Ppil1, Fsd2, Chrna2, Dspp, Aadac, Chrnd, Carmil3, Cdh11, Neurl4, Gnptab, Notum, Stxbp5, Dhcr7, Serpina5, Il21r, Chst2, Bex3, Mplkip, Cygb, Dpf2, Evi2b, Clrn1, Cand1,
Ephb1, Dio1, Zc3h8, Uggt1, Gata5, Fam72a, Ffar3, Helq, Wipi1, Arih2, Hoxa4, Clcnkb, Edc3, Wdr11, Col27a1, Chsy3, Cep85l, Il17a, Abhd17c, Pign, Rnf14, Cacna2d2, Lamp1, Stag1, Ripk3,
Il9r, Fgf14, Hibch, Slc26a9, Trim58, Dpy19l1, Ryk, Shisal1, Pdgfc, Map4k5, Cysltr1, Pkdcc, Col4a5, Fbn2, Ica1, Duox2, Pbrm1, Brinp3, Vrk3, Hif1an, Sox21, Sptan1, Btg1, Grik3, Plekha8,
Map3k9, Lgi3, Trim61, Slc3a1, Tmem248, Sowaha, Rspo1, Cnot7, Luc7l, Nalcn, Sphk1, Eef1d, Fut4, Slc29a3, Cnga3, Atf2, Robo2, Cck, Cthrc1, Acvr2b, Sack1d, Tcf21, Pmch, Plxnc1, Klhl5,
Elfn2, Nos3, Thbs2, Hmx2, Spred2, Sack1h, Krt2, Hcar1, Gdf10, Pdgfd, Pigm, Ap4e1, Crmp1, Hs3st5, Fgf20, Tmem145, C1ql2, Stx11, Rtl5, Tspan32, Krt33b, Slc9b1, Tnfsf8, Cxcl17, Tgfbr3,
Mex3b, Dmp1, Dhx8, Prkab1, Dnah6, Sacs, Bicdl2, Epha6, Nkapd1, Gcgr, Tsg101, Arhgef16, Ccn3, Havcr2, Rnf10, Nucks1, Gpr155, Cuta, Sstr2, Stk26, Tmem174, Disp3, Maf, Epb41l4a, Gpsm1,
Fmo3, Pnkp, Pstpip1, Cx3cr1, Lmod3, Gp2, Mgst2, Rtn4rl2, Ddx24, Epha3, Vstm2a, Zfand6, Zbed4, Fbxo5, Obp2b, Phrf1, Phactr1, Nog, Hrh1, Ptgis, Tmem60, Fcrla, Crlf2, Rbbp4, Tmem163,
Fam32a, Slc17a8, Kdm3a, Rnft1, Alkbh1, Eppin, Wnt11, Nol3, C3ar1, Rgl1, Bcar3, Trappc1, Il9, Serpinb10, Nt5c2, Gata2, Pllp, Chmp2b, Folr1, Gkn1, Adrb2, Tph2, Ptpn14, Rpe, Cartpt,
Galnt13, Zzef1, Myom3, Klrb1, Il17rc, Rhpn1, Nme2, Btbd17, Msi2, C1qtnf1, Ebf2, Cnr2, Sbf1, Mmp2, Ambn, Gpld1, Btbd1, Ubtf, Fam20c, Id3, Gsr, Stim1, Mei4, Ddx6, Cpa3,
Gpr39, Tmem74, Ndufb9, Iglon5, Il36rn, Kcnh6, Wdfy3, Spink13, Slit2, Stat4, Ssr1, Rbl1, Slc25a15, Tmem160, Tcf25, Ybx3, Cln8, Nav1, Marchf3, Gapvd1, Exosc3, Notch3, Tmem273, Ppp4r2, Alkbh8,
Cxcr4, Ncf1, Sfmbt2, Asic2, Cdca7l, Aldoc, S100a3, Rfk, Klk8, Lancl2, Garem1, Pdk2, Phkg1, Apcdd1, Grk5, Adamts1, Atp6v0d1, Ikzf4, Pdcd6ip, Casp2, Tgm3, Fah, Rnf223, Kpna2, Pccb,
Mid1, Serping1, Cacna1c, Disc1, Wdhd1, Adamts6, Aff4, Kat8, Ppm1n, Extl3, Eng, Pcnt, Chd5, Tgds, Clca2, Sugp1, Odf2l, Gnptg, Tnfrsf11b, Msh3, Flii, Dgat2l6, Khsrp, Hnf4g, Wnt2b,
Cimap1d, Gpbar1, Esrp1, Plcb1, Naa10, Podxl2, Six1, Kiss1r, Ccno, Ppp4r3b, Padi4, Nr1h3, Calcb, Cxadr, Galk2, Cul9, Klk12, Afdn, Pi16, Dusp8, Tgfbr2, Tdrp, Nt5e, Bst2, Kcnt1,
Cysltr2, Ppia, Dnmbp, Mettl26, Lrrtm2, Aplnr, Irf3, Trmt1, Ecscr, Tnfaip8l1, Rras2, Pdcd5, Fgd5, Rit1, Hddc3, Thop1, Trim9, Larp1, Parp4, Mrpl12, Sack1b, Sdhb, Lox, Atad2b, Psme1,
Fam20a, Mc3r, Aqp6, Prss48, Pgbd1, Chordc1, Coa6, Bambi, Nek2, Adgb, B3galt2, Fa2h, Cfd, Babam1, Tmem150b, Fmo5, Fosb, Cfb, Flt3, Pygo2, Pof1b, Ncoa2, Ndfip2, Sinhcaf, Tle4,
Bicc1, Lmtk2, Spz1, Tmed10
